Gene set: gamma-aminobutyric acid biosynthetic process (GO:0009449)
Species: Danio rerio
Database: FishEnrichr library GO Biological Process GeneRIF Predicted zscore
Set type: genes predicted for the term from their co-expression with genes already linked to it

Genes (72):
ajuba, arhgap1, ascl1a, barx1, bmp5, boc, canx, ccdc136b, cdon, col2a1b, cyp26b1, dcaf7, dlx1a, dlx2a, dlx3b, dlx4b, dlx5a, dlx6a, ebf2, ednraa, elocb, en2a, epha4a, ephb4b, fgf10a,
fgf3, fgfr2, fgfrl1a, fli1, flot2a, foxc1b, fzd2, fzd7a, gal, gbx2, grem2b, gsk3ba, hand2, hapln1a, hes1, hey1, hgfa, hoxd4a, id2a, itga8, maptb, mdka, meis1b, meis3, mmp14b,
myo1b, nanos1, nmu, nr2f1a, nr2f1b, nr2f2, pax9, pcdh18b, pdgfra, prdx1, ptmab, rpl36, satb2, selenon, sfrp2, shox, sox5, sp9, tbx2b, tmsb4x, uqcrb, yap1
